# HES7 (hes family bHLH transcription factor 7)

Organism: Homo sapiens
Source: ChEA3 tissue library, colon
Content: genes co-expressed with the factor in samples of this tissue

Co-expressed genes (300):
SCAND3, CTC1, SIAE, TMC5, C19orf48P, HINT3, SNHG32, FCGR2A, GNL3, UBAP2, CDC5L, RABGGTB, EIF4A2, RP11-701H24.9, KLF15, ZNF75A, TMEM107, TAF1D, CSKMT, RBMX, NOP56, CCAR1, BLTP3A, RPL23A, NPM1P14,
RPL21, NOP58, CCNL1, FSD2, GDF7, IL6STP1, COX7C, RP11-345J4.3, CH17-125A10.1, RP11-172F4.2, TRO, FTH1P20, RPL7P21, RP11-514O12.4, CHIC2, ISLR2, PDCD6IPP1, SETP5, DDX39B, DPP9, NBPF2P, RACK1, PTGES3P3, ZNF638, RP11-302B13.5,
CTD-2207O23.12, ZNF285BP, RP11-347C12.3, CTD-2522E6.4, GNPTAB, KCNAB1, AC007318.5, SLC9A5, RP11-212P7.1, DKC1, PDIA3P1, RPS11P5, RP11-425L10.1, CH17-385C13.2, RP11-512F24.1, EXD1, TRMT112P5, AC007274.2, LINC03052, RBMY3AP, RP11-473E1.1, H2ACP1, RP13-146A14.1, RP4-655L22.5, TAAR7P,
CTC-258N23.3, GU182354.5, AB019438.66, AC004866.1, AC005042.1, AC005176.1, AC005176.3, AC006133.3, AC006499.9, AC007274.5, AC007322.5, AC008622.1, AC008641.1, AC009121.1, AC010154.2, AC010518.3, AC011380.1, AC012363.1, AC015818.6, AC016734.1, AC018902.1, AC022210.1, AC023274.4, AC026449.1, AC055866.1,
AC063956.1, AC063956.2, AC069157.1, AC069499.1, AC073130.2, AC097463.2, AC098784.1, AC104581.1, AC105009.1, AC137675.1, AF196972.10, AL049872.1, AL135842.1, AL138751.1, AL158839.1, AL162426.1, AL356135.1, AP000350.8, AP001888.1, BTG4P1, CDY12P, CDY13P, CDY15P, CDY8P, CH17-184J24.2,
CH17-184J24.3, CH17-184J24.4, CH17-184J24.5, CH17-220P3.1, CH17-220P3.2, CH17-220P3.3, CH17-223I5.7, CR759815.1, CR847794.1, CT476828.1, CT476828.10, CT476828.12, CT476828.13, CT476828.14, CT476828.15, CT476828.16, CT476828.17, CT476828.18, CT476828.19, CT476828.2, CT476828.23, CT476828.24, CT476828.25, CT476828.3, CT476828.4,
CT476828.6, CT476828.7, CT476828.8, CT476828.9, CTA-125H2.3, CTD-2057D4.2, CTD-2151L9.2, CTD-2194M22.1, CTD-2526L21.2, CTD-3093M3.1, CYP3A137P, CYP3A54P, DEFB105B, DEFB113, DNAJC19P2, FAM90A22, GNG5P1, GPM6BP1, GPM6BP2, GPM6BP3, GU182338.2, GU182339.6, GU182343.5, GU182351.11, GU182354.3,
GU182358.3, HLA-DQB3, HLA-N, HPRT1P3, HSFY7P, HSFY8P, IGHD1-1, IGHD1-14, IGHD1-20, IGHD1-26, IGHD1-7, IGHD1OR15-1A, IGHD1OR15-1B, IGHD2-21, IGHD2OR15-2A, IGHD2OR15-2B, IGHD3OR15-3A, IGHD3OR15-3B, IGHD4-11, IGHD4-17, IGHD4-23, IGHD4-4, IGHD4OR15-4A, IGHD4OR15-4B, IGHD5-12,
IGHD5-18, IGHD5-24, IGHD5-5, IGHD5OR15-5A, IGHD5OR15-5B, IGHD6-13, IGHD6-19, IGHD6-25, IGHD6-6, IGHD7-27, IGHV1OR16-2, IGHVII-1-1, IGHVII-15-1, IGHVII-46-1, IGHVII-49-1, IGHVII-62-1, IGHVII-67-1, IGHVIII-22-2, IGHVIII-25-1, IGHVIII-26-1, IGHVIII-5-2, IGHVIII-67-2, IGHVIII-67-3, IGKV3-34, IGKV3D-34,
IGLV3-31, KRT18P53, KRTAP19-10P, KRTAP19-11P, KRTAP19-9P, KRTAP9-10P, MTCO1P44, MTCO3P46, MTND1P1, MTND2P3, MTND4LP25, NMTRS-TGA3-1, OR4X7P, OR8I4P, PNPLA4P1, PRAMEF28P, PRELID3BP2, RBBP4P6, REXO1L10P, REXO1L11P, RP1-197O17.3, RP1-66C13.1, RP1-66C13.2, RP11-1118M6.2, RP11-1236K1.11,
RP11-139F9.1, RP11-144A16.4, RP11-145M9.2, RP11-147B8.3, RP11-157B13.1, RP11-157B13.10, RP11-157B13.14, RP11-22K10.1, RP11-23E10.5, RP11-248E9.4, RP11-27G13.5, RP11-295P22.3, RP11-296L20.1, RP11-309H21.4, RP11-31A23.1, RP11-324E6.8, RP11-32B5.4, RP11-331O9.2, RP11-344N17.2, RP11-366N18.5, RP11-373F14.2, RP11-390C19.1, RP11-395E19.5, RP11-408E5.8, RP11-432M8.4,
RP11-443C10.3, RP11-450H5.4, RP11-467N20.11, RP11-467N20.6, RP11-467N20.7, RP11-467N20.8, RP11-483E23.10, RP11-483E23.12, RP11-483E23.5, RP11-483E23.7, RP11-490P13.2, RP11-492L8.1, RP11-536P16.11, RP11-550A9.1, RP11-564H18.1, RP11-566H16.1, RP11-586K12.7, RP11-609L23.3, RP11-651H2.1, RP11-657G5.2, RP11-733D4.2, RP11-809F4.4, RP11-932O9.3, RP4-608O15.4, RP5-1014O16.9
